Organism: Homo sapiens
Source: Enrichr library GeDiPNet 2023
Set type: genes associated with a disease
Resource: http://gedipnet.bicnirrh.res.in/

Genes (9):
FHIT, SNTB1, SAMD4A, RASGRP3, PREX2, CNTN4, GRIK2, MMP2, ANKRD17

Gene list: Lip And Oral Cavity Carcinoma
